GO term: snRNA transcription
Species: Mus musculus
Database: Gene Ontology annotations
Description: The synthesis of small nuclear RNA (snRNA) from a DNA template.
Identifier: GO:0009301
Parent terms: is a DNA-templated transcription; is a snRNA metabolic process
Child terms with annotated genes: snRNA transcription by RNA polymerase II (10); snRNA transcription by RNA polymerase III (9)
Aspect: biological process
Evidence codes: IBA biological aspect of ancestor; IEA electronic annotation; ISO sequence orthology; ISS sequence or structural similarity

Genes annotated directly (3):
- Rpap2 (RNA polymerase II associated protein 2): involved in, ISS; IBA; IEA; ISO
- Snapc2 (small nuclear RNA activating complex, polypeptide 2): involved in, IEA
- Uspl1 (ubiquitin specific peptidase like 1): involved in, ISO

Further genes annotated to more specific terms (11):
Ell, Ell2, Ell3, Ice1, Ice2, Polr3b, Snapc1, Snapc3, Snapc4, Snapc5, Zc3h8
